Organism: Bos taurus
Source: Gene Ontology annotations
Aspect: molecular function
Evidence codes: IBA biological aspect of ancestor; IDA direct assay; IEA electronic annotation; ISS sequence or structural similarity

Genes annotated directly (14):
- ELMOD2 (ELMO domain containing 2): enables, IDA PMID:17452337; ISS; IBA; IEA
- ASAP1 (ArfGAP with SH3 domain, ankyrin repeat and PH domain 1): enables, IDA PMID:9819391; IEA; IBA
- FLCN (folliculin): contributes to, IBA | enables, IEA; ISS
- RGS16 (regulator of G protein signaling 16): enables, ISS; IBA; IEA
- RGS7 (regulator of G protein signaling 7): enables, ISS; IBA
- TBCD (tubulin folding cofactor D): enables, IDA PMID:20740604; IEA; IBA
- ELMOD1 (ELMO domain containing 1): enables, ISS; IBA
- LLGL1 (LLGL scribble cell polarity complex component 1): enables, IBA; ISS
- LOC513055 (regulator of G-protein signaling 2, 24kDa): enables, ISS; IBA
- RGS9 (regulator of G protein signaling 9): enables, IBA; ISS
- NPRL2 (NPR2 like, GATOR1 complex subunit): contributes to, IBA | enables, ISS; IEA
- RGS10 (regulator of G protein signaling 10): enables, IEA; ISS
- TGM2 (transglutaminase 2): enables, ISS
- SGSM3 (small G protein signaling modulator 3): enables, ISS; IBA; IEA

Genes annotated directly: enables, IEA (99):
RGS12, NF1, ARHGAP26, ARHGAP28, RAB3GAP1, ARHGAP21, SGSM1, PLEKHG6, RP2, CDC42EP2, SH3BP1, ARHGAP22, ADAP1, RALGAPA2, ARHGAP19, GNAQ, TAGAP, INPP5B, PIK3R2, OCRL, AGAP1, MYO9A, TBCC, ARHGEF16, JUN,
AGAP3, F6QEG6, LRRK2, GARNL3, RALBP1, ARHGAP18, ARHGAP8, ARHGEF10L, CHN2, ACAP3, RIN2, SMCR8, ARHGAP12, TSC2, ALS2, SIPA1, CHML, RAP1GAP2, RASA4B, ARHGEF12, RABEP1, DOCK2, ARHGAP31, NRP1, ARHGAP24,
ARHGAP4, GMIP, RIN1, FAM13B, RGS6, ARHGAP39, DOCK5, USP6NL, ARHGAP32, ARHGAP44, RASGRP3, DEPDC5, NCKAP1L, ARHGAP23, PDGFRB, ARHGAP11A, MTSS2, ARAP3, ARAP1, CHM, DOCK3, ECT2, RALGAPA1, TBC1D16, ARHGAP33,
RIN3, EVI5, ADGRB3, EVI5L, ACAP2, GIT2, ARHGAP25, RASAL1, AGFG2, SMAP1, HTR2B, MYO9B, AGFG1, ARHGAP17, TIAM2, RABEP2, RINL, DEPDC1B, ASAP2, ANKRD27, LARS1, RAP1GAP, ARHGAP45, ARAP2

Genes annotated directly: enables, IBA; IEA (23):
- ARHGAP1
- ARHGAP27
- ARHGAP30
- ARHGAP35
- ARHGAP5
- ARHGAP6
- ARHGAP9
- PREX2 (phosphatidylinositol-3,4,5-trisphosphate dependent Rac exchange factor 2)
- RABGAP1
- RACGAP1
- RASA1
- RGS1 (regulator of G protein signaling 1)
- RGS18 (regulator of G protein signaling 18)
- SRGAP2
- SRGAP3
- STARD13 (StAR related lipid transfer domain containing 13)
- STARD8 (StAR related lipid transfer domain containing 8)
- SYDE1
- SYDE2
- SYNGAP1
- TBC1D10A (TBC1 domain family member 10A)
- TBC1D10B (TBC1 domain family member 10B)
- TBC1D15 (TBC1 domain family member 15)

Genes annotated directly: enables, IBA (28):
- A0A3Q1M8A7
- ARHGAP15
- DAB2IP (DAB2 interacting protein)
- KCTD11 (potassium channel tetramerization domain containing 11)
- LOC112449111 (ras GTPase-activating protein 3)
- PREX1 (phosphatidylinositol-3,4,5-trisphosphate dependent Rac exchange factor 1)
- RASAL3
- RGS11 (regulator of G protein signaling 11)
- RGS13 (regulator of G protein signaling 13)
- RGS19 (regulator of G protein signaling 19)
- RGS2 (regulator of G protein signaling 2)
- RGS20 (regulator of G protein signaling 20)
- RGS21 (regulator of G protein signaling 21)
- RGS4 (regulator of G protein signaling 4)
- RGS5 (regulator of G protein signaling 5)
- SEC23A (SEC23 homolog A, COPII coat complex component)
- SEC23B (SEC23 homolog B, COPII coat complex component)
- STXBP5L (syntaxin binding protein 5L)
- TBC1D13 (TBC1 domain family member 13)
- TBC1D14 (TBC1 domain family member 14)
- TBC1D17 (TBC1 domain family member 17)
- TBC1D25 (TBC1 domain family member 25)
- TBC1D2B (TBC1 domain family member 2B)
- TBC1D5 (TBC1 domain family member 5)
- TBC1D7 (TBC1 domain family member 7)
- TBC1D8 (TBC1 domain family member 8)
- TBC1D8B (TBC1 domain family member 8B)
- TBC1D9 (TBC1 domain family member 9)

Genes annotated directly: enables, IEA; IBA (26):
ACAP1, ADAP2, AGAP2, ARFGAP1, ARHGAP10, ARHGAP20, ARHGAP29, ARHGAP36, ARHGAP42, ASAP3, BCR, CHN1, DLC1, GIT1, OPHN1, RALGAPB, RANGAP1, RASA2, RASA3, RGS14, SGSM2, SIPA1L1, SIPA1L2, SIPA1L3, SMAP2,
SRGAP1

Genes annotated directly: enables, IEA; ISS; IBA (5):
- ABR
- ARFGAP2
- ARFGAP3
- TBC1D2 (TBC1 domain family member 2)
- TBC1D20 (TBC1 domain family member 20)

Shown not to apply (1):
- ELMOD3 (ELMO domain containing 3): enables, ISS

GO term: GTPase activator activity
Binds to and increases the activity of a GTPase, an enzyme that catalyzes the hydrolysis of GTP.
Identifier: GO:0005096
Synonyms: GAP activity
Parent terms: is a enzyme activator activity; is a GTPase regulator activity
